MHC class I protein complex
Mus musculus, Gene Ontology annotations

A transmembrane protein complex composed of a MHC class I alpha chain and an invariant beta2-microglobin chain, and with or without a bound peptide antigen. Class I here refers to classical class I molecules.

Identifier: GO:0042612
Parent terms: is a MHC protein complex
Aspect: cellular component
Evidence codes: IEA electronic annotation; ISO sequence orthology

Genes annotated directly (1):
- B2m (beta-2 microglobulin): part of, IEA

Genes annotated directly: part of, ISO (16):
- H2-Q7 (histocompatibility 2, Q region locus 7)
- H2-L (histocompatibility 2, D region locus L)
- H2-M10.4 (histocompatibility 2, M region locus 10.4)
- H2-M10.1 (histocompatibility 2, M region locus 10.1)
- H2-Q6 (histocompatibility 2, Q region locus 6)
- H2-K1 (histocompatibility 2, K1, K region)
- H2-Q4 (histocompatibility 2, Q region locus 4)
- H2-D1 (histocompatibility 2, D region locus 1)
- H2-M2 (histocompatibility 2, M region locus 2)
- H2-M10.2 (histocompatibility 2, M region locus 10.2)
- H2-Q1 (histocompatibility 2, Q region locus 1)
- H2-M3 (histocompatibility 2, M region locus 3)
- H2-Q2 (histocompatibility 2, Q region locus 2)
- H2-Q8 (histocompatibility 2, Q region locus 8)
- H2-T23 (histocompatibility 2, T region locus 23)
- H2-Q10 (histocompatibility 2, Q region locus 10)
